Organism: Homo sapiens
Source: Human Phenotype Ontology gene annotations

Genes with this phenotype in their diseases (3):
- FLCN (folliculin): Birt-Hogg-Dube syndrome 1 (OMIM:135150)
- MUTYH (mutY DNA glycosylase): MUTYH-related polyposis (ORPHA:247798, frequent)
- APC (APC regulator of Wnt signaling pathway): Attenuated familial adenomatous polyposis (ORPHA:220460, frequent)

Further genes annotated to more specific terms (22):
- CDKN2A (cyclin dependent kinase inhibitor 2A)
- SMAD4 (SMAD family member 4)
- AXIN2 (axin 2)
- ALK (ALK receptor tyrosine kinase)
- MBD4 (methyl-CpG binding domain 4, DNA glycosylase)
- BMPR1A (bone morphogenetic protein receptor type 1A)
- NTHL1 (nth like DNA glycosylase 1)
- GREM1 (gremlin 1, DAN family BMP antagonist)
- DICER1 (dicer 1, ribonuclease III)
- RNF43 (ring finger protein 43)
- TP53 (tumor protein p53)
- ENG (endoglin)
- EPCAM (epithelial cell adhesion molecule)
- MLH1 (mutL homolog 1)
- PMS2 (PMS1 homolog 2, mismatch repair system component)
- POLD1 (DNA polymerase delta 1, catalytic subunit)
- MDM2 (MDM2 proto-oncogene)
- CHEK2 (checkpoint kinase 2)
- POLE (DNA polymerase epsilon, catalytic subunit)
- KEAP1 (kelch like ECH associated protein 1)
- MSH3 (mutS homolog 3)
- PTEN (phosphatase and tensin homolog)

Phenotype: Large intestinal polyposis
The presence of multiple polyps in the large intestine.
Identifier: HP:0030255
Parent terms: is a Intestinal polyposis
Child terms with annotated genes: Adenomatous colonic polyposis (17); Hyperplastic colonic polyposis (2); Juvenile colonic polyposis (3); Rectal polyposis (6); Colorectal polyposis (17)
